Gene list: PMC5884424-NIHMS74384-supplement-Supplementary Table 6.Xlsx-Deg MPP Vs CMP up-Unnamed 0
Species: Homo sapiens
Database: Enrichr library Rummagene signatures
Study: PMC5884424
Set type: gene sets mined from supplementary tables of open-access papers
Resource: https://rummagene.com/

Labelled up (36):
ADAM19 AFAP1L2 ANXA3 ARHGAP24 ARHGAP44 CDH2 CLEC14A CNTNAP2 CSGALNACT1 DRC11 ELAVL4 FBXO32 FFAR1 GIMAP4 GULP1 IFITM2 IFITM3 LILRA1 LILRA2 LILRA3 LILRA4 LILRA6 LILRB1 LILRB2 LILRB5
MGP NUP62CL PARVA RRAS SAMD4A SLC2A5 SLC8A1 SULT1E1 TGM2 THNSL1 ZNF235
